Organism: Homo sapiens
Source: ChEA3 tissue library, ovary
Content: genes co-expressed with the factor in samples of this tissue

Co-expressed genes (300):
CHRM2, CSF2RBP1, SKIDA1, NUS1P1, NKD2, ZNF652, SSX5, SPN, ABCB5, ALDH7A1P2, IGHVIV-44-1, CAMK4, BTF3P4, RUNDC3B, MMP9, ETV4, GGN, TIRAP, AXIN1, NUTM2G, RP11-12A20.7, SLC22A20P, IGLV1-51, RP11-75A9.1, LIMD2,
CH17-38B12.4, MNT, RBM33, ANOS2P, AP002414.1, KRT72, GZMM, GRAP2, RP1-130L23.1, MYOT, DLGAP3, BAZ2A, PCDHGB3, OR7E136P, ABCF2P1, H2BP1, AC027612.4, TPRX2, NLRP1, KCTD17, POLR2MP1, GDF1, RPL7L1P4, RP11-599B13.6, IGHV3-65,
SLC25A42, CH507-154B10.3, RP11-4M23.7, PF4, CECR7, OR1AB1P, CLIC1P1, GAPDHP54, SHFL, CSMD1, KCNC4, KIF17, ZBTB12BP, JAKMIP3, VPS36, SPACA6, HLX, TNFRSF21, MPEG1, CH17-333M13.1, RBBP4P4, RXFP3, PPP1R16B, CREB5, CHRNB1,
CACNA1H, ESS2, BCL11B, LDB3, ZNF446, CSNK1G1, SMIM10L2A, OR7E7P, MAX, RP11-404F10.5, RP11-304C12.4, RAB1C, EIF4EP4, TCTN2, CACNG1, CCDC32, RP5-1099D15.1, NOS1, GSE1, KCNA3, GRIA3, RP11-692E14.1, TBC1D26, SIT1, RPS15AP34,
MTND5P15, CYCSP43, LRRC74B, CD68, KCNQ3, RP11-29H23.6, SEPTIN5, RP11-142I2.1, CD7, VPREB1, RP11-1029M24.4, LMF1, LAT, IL3RA, KCNJ10, TNFRSF4, KXD1, AC019181.3, RP11-48O20.5, SNX18P13, CD99P1, AC003006.7, TYROBP, PLCB2, CEND1,
NLRC3, GTF2H2, RNF175, LDLRAD4, PRKD2, PPEF1, IGKV1-16, GFI1, KIFC1, EHD3, NALF2, OR5AW1P, RP11-680E19.2, CBLN4, IGHA1, RP5-877J2.1, USP26, RP11-638L3.2, VEGFB, ACKR5, RAB43P1, ADGRG5, RAB36, CTD-2302E22.5, H2BP2,
SYT2, HBZP1, AC245100.1, PRR12, RP11-598D12.4, NAPSB, EFHC2, RP11-145O15.2, RP11-374M1.10, HBA2, WASHC1, CCDC160, ZNF462, NOVA1, TBC1D27P, CD72, RP11-12J10.3, ROBO3, TMEM35A, RP11-106M3.2, IGHV3-62, UQCC4, SLC1A2, POM121, PIH1D2,
FOXH1, MLYCD, PDE1B, ZSCAN1, ANKRD60, PSKH1, SPOCK3, SLC25A2, RP11-512N21.1, GAL3ST4, CYP2D7, C17orf67, TIFAB, ARHGAP45, CD22, CTD-2666L21.3, CTC-281F24.5, FGD3, RP11-231C18.3, SLC25A22, IGHA2, IRAK1BP1, EEIG1, CD37, CD40LG,
SEPTIN7P8, CTC-507E12.1, RP11-119F19.4, TENT5C, RASL10A, SPHK2, ARR3, SCN4A, ELN, ETDB, CCER1, MANF, TBX4, TMPRSS5, EDARADD, FERMT3, RP11-1212A22.1, PTPRCAP, IRF2, RRP9, ERF, TSSK6, NPM1P23, SNX20, APLNR,
TIGIT, AGBL4, MEF2C, CTD-2521M24.13, USE1, AC009518.3, LCP2, MTND2P21, SMCR8, TRPS1, SULT1A3, PHC1, OR4C1P, SLC23A1, CACNB4, RBM10, MST1L, RUSF1, CH17-13I23.2, RP11-401E5.2, TTBK1, PTGER4, GHRL, IGLV10-67, FGD2,
ARSA, EVI2B, ZNF618, ANO7L1, TRAF7, TRBC1, TANGO2, KNOP1P4, LL22NC03-80A10.11, INKA1, NHSL2, ANKRD44, CD27, AC130360.8, AGAP2, PPP1R8P1, BCL11A, PTCHD1, LIMD1, POM121C, SEPTIN1, ATP2A3, BNC2, IFITM4P, AC114755.7,
SEPTIN3, RP4-620E11.4, OR5M7P, ARRB1, CEP89, STAT5A, DUSP22, NFATC1, RAB3IL1, FXYD6, AMMECR1LP1, RPL26P34, KLHL26, FBXW7, LILRB1, ZNF876P, TLE3, XBP1P1, FRMD4A, RP11-90P16.1, JAG2, ZNF395, GRB10, GRAP, ZAP70

Transcription factor: PAX4 (paired box 4)
